# Pnkd

Organism: Mus musculus
Source: miEAA, miRTarBase mature

microRNAs (4):
- mmu-let-7b-5p
- mmu-miR-149-5p
- mmu-miR-30e-5p
- mmu-miR-7b-5p
